Gene list: 19190164-Table1
Species: Homo sapiens
Database: Harmonizome dataset GeneSigDB Published Gene Signatures
Study: PMID:19190164
Link: http://genesigdb.org/genesigdb/signaturedetail.jsp?signatureId=19190164-Table1
Set type: PubMedID
Association: gene-PubMedID associations by PubMedID of publication reporting gene signature
Measurement: association by data aggregation

Genes (24):
ERBB2, GOSR2, ZFAND6, EGLN3, TIPE3, B3GNT3, GNB1, CTNNA1, SNU13, SPATA2, OSBP2, PTPDC1, UBXN7, MGAT1, PART1, TLR2, FMO5, AFF1, DMBT1, ZNF75A, KLF10, GNA14, SLC2A3, PTPN23
